Gene list: negative regulation of cyclic nucleotide biosynthetic process (GO:0030803)
Species: Caenorhabditis elegans
Database: WormEnrichr library Coexpression Predicted GO Biological Process 2018
Set type: genes predicted for the term from their co-expression with genes already linked to it

Genes (200):
unc-14, kcc-2, lgc-57, dkf-2, unc-2, saeg-1, cab-1, tag-180, madd-4, daf-5, tax-6, daf-7, K09E9.4, glc-3, unc-64, acr-5, sbt-1, unc-79, dop-3, sol-1, unc-49, lin-2, qui-1, unc-10, pde-4,
cccp-1, unc-13, ubc-17, tyra-3, npr-3, daf-37, unc-16, flp-7, cho-1, npr-16, pde-1, dop-1, gpcp-1, frm-3, unc-31, ptp-3, mec-1, gar-1, gar-2, ceh-14, gbb-2, F21D12.3, cmk-1, cha-1, nca-2,
npr-28, egl-10, gbb-1, lgc-39, dop-6, ceh-24, hda-4, twk-7, unc-73, unc-103, ccb-1, gpa-2, snt-3, egl-19, dlk-1, clip-1, unc-17, lron-14, hif-1, K11H12.9, snt-4, tmc-1, gcy-15, npr-27, gnrr-4,
eat-4, trk-1, mec-18, ace-2, unc-80, egl-8, tom-1, sta-1, dop-2, klu-2, dyn-1, unc-104, dgk-1, olrn-1, plc-1, eat-6, cal-4, unc-25, rbf-1, pdfr-1, gcy-28, nlp-14, egl-3, glr-3, pde-3,
unc-18, egl-21, F54C9.7, mca-3, ser-4, kin-1, trp-1, snt-1, nep-2, cpna-5, gpa-3, aex-3, lgc-58, cwp-5, ckk-1, pde-6, unc-77, nkb-1, twk-17, odr-3, kin-2, ser-3, kcnl-2, snet-1, unc-53,
syd-1, egl-47, zfh-2, dop-5, ncx-4, egl-2, cpna-4, flp-9, tpa-1, twnk-1, lgc-46, unc-11, nhr-6, flp-1, cfi-1, amt-3, ubc-21, daf-4, scd-2, unc-58, pkc-1, tbc-8, jnk-1, grk-2, glr-5,
rga-6, mgl-3, odr-10, tbc-16, unc-41, npr-18, ckr-2, unc-43, bug-1, ceh-18, nlg-1, flp-13, ptl-1, flp-18, gap-1, camt-1, acy-2, abts-3, jph-1, aat-5, unc-36, unc-7, egl-4, F10E7.9, ncr-1,
klu-1, mgl-2, rimb-1, slo-1, twk-39, lite-1, M03C11.1, unc-9, mod-1, slo-2, lgc-56, egl-36, kvs-1, ida-1, gpa-7, rab-3, pck-1, marc-5, trp-2, mec-4, lin-14, lgc-50, mef-2, madf-9, cdka-1
